PMC7335672 F9
Homo sapiens, Enrichr library PFOCR Pathways 2023

Study: PMC7335672
Set type: genes read from a pathway figure of a published paper
Resource: https://pfocr.wikipathways.org/

Genes (11):
- PTGDR (prostaglandin D2 receptor)
- LTC4S (leukotriene C4 synthase)
- LTB (lymphotoxin beta)
- LTA4H (leukotriene A4 hydrolase)
- CYSLTR2 (cysteinyl leukotriene receptor 2)
- PTGIR (prostaglandin I2 receptor)
- PTGDS (prostaglandin D2 synthase)
- LTA (lymphotoxin alpha)
- PTGIS (prostaglandin I2 synthase)
- LTB4R2 (leukotriene B4 receptor 2)
- TBXAS1 (thromboxane A synthase 1)
